Organism: Homo sapiens
Source: ChEA3 tissue library, liver
Content: genes co-expressed with the factor in samples of this tissue

Co-expressed genes (300):
GLYCTK, PROC, GALT, HPN, PRODH2, CYP27A1, TCEA3, BDH1, SAT2, FTCD, F12, ACOX2, LRRC75B, DHRS1, TTC31, ACBD4, FAHD2A, AMT, TST, FCGRT, AGXT, ABCG5, TTC38, EXOC3L4, FXYD1,
LDHD, GCGR, UPB1, SUOX, FAAH, HAAO, ISOC2, CYP4F12, LCN12, NIT1, BPHL, SLC39A5, HAGH, CHAD, OXER1, HMGCL, ASGR2, KHK, F2, RORC, ADHFE1, PLIN5, ACY3, TMPRSS6, FUOM,
ABHD14B, LIMS2, SLC27A5, DHRS4L2, GRHPR, ECHDC2, GJB1, HDHD3, LCAT, SPRYD4, SELENOO, KLC4, MTARC2, SLC6A13, PCK2, SARDH, TIPE1, FOXRED1, IVD, AZGP1, RBP5, MGMT, SERPINA4, PCBD1, ASGR1,
OAF, ALDH2, F7, ACADS, SIRT5, HGFAC, ACAA1, TMEM82, HJV, PROZ, SLC22A7, TMEM120A, PIPOX, TRPV1, CRYL1, ADI1, TMEM86B, PALM3, CCS, AKR1C4, SERPINA6, ADAMTS13, MTARC1, IL27, PAOX,
MPND, THNSL2, A1BG, ZNHIT1, SPSB3, SLC43A1, SLC47A1, CDK10, SLC25A42, NAGS, OGDHL, SLC66A2, CHRD, UROC1, EPHX2, SLC25A10, ABCC6P1, C3P1, NEIL1, CES3, C1orf115, TMEM220, CLYBL, GOLT1A, RAB26,
GCDH, PARP3, TMEM205, MSRB1, PEBP1, DHRS4, FETUB, CYP4F2, MCRIP2, SFXN5, SIRT3, DECR2, ECHS1, HCN3, DGCR6L, MLXIPL, SERPINF2, QDPR, TMEM176A, ABCC6, AZGP1P1, TMEM143, AMBP, PNPLA7, NHERF2,
CYP4A11, PTMS, ASPG, CHDH, KLKB1, ASPDH, SERPIND1, IL11RA, ZBTB48, NDRG2, MST1L, HPR, ACP2, PHYHD1, SERPINC1, PHYH, ALDH7A1, SLC7A9, ITIH1, SCRN2, GSTZ1, AKR1A1, SLC6A12, AFMID, SLC2A4RG,
CERS4, TFR2, CYP2D7, URAHP, GALM, HAO1, ACSM2B, DAO, SHFL, MAT1A, NDUFV1, TNFRSF14, NIT2, HADH, CSAD, STARD10, MOGAT2, APOC3, ABCG8, HOGA1, RP4-583P15.15, GLYAT, CRY2, LIME1, CDHR5,
GPRC5C, TMT1A, ACAD10, RGN, COQ10A, COQ8A, RP5-966M1.6, STAP2, ACOT12, GAMT, MMAB, GPD1, AGBL2, CBS, CIDEB, CRAT, SLCO2B1, MSRA, HAPLN4, TM6SF2, CLDN14, SLC6A1, TKFC, C2, LHPP,
MTHFS, PDK2, HYAL1, SLC25A20, CES2, DHRS3, CYP2D6, HMGCS2, SERPINF1, MIR1915HG, PPP1R1A, HSD17B8, PTH1R, MGST2, CYP2A6, SELENBP1, PEMT, DDO, GCAT, RP4-583P15.14, HSD17B6, D2HGDH, GPT, RSAD1, CBX7,
SLC23A1, SULT1A2, SLC10A1, DCAF11, ALDH8A1, C1R, TOMM40L, FMO3, BHMT2, ZGPAT, PON1, CISD3, ALDH4A1, CH507-9B2.3, SLC5A9, PGLYRP2, ACY1, CYP2J2, ECH1, FOLH1, DBH, C8G, ADH1A, CYP4F3, ARHGEF10L,
PEX16, PXMP2, BTD, RIDA, GLYATL1, REEP6, C2orf72, PHAF1, KNG1, HEXD, MASP2, PFKFB1, GSDMB, TMEM175, SHC2, CD14, MTG1, GCKR, SLC28A1, ARFGAP2, RNF5, ARID3C, DPYS, IGFALS, HSD17B10

Transcription factor: NR1H3 (nuclear receptor subfamily 1 group H member 3)
